Organism: Danio rerio
Source: Alliance of Genome Resources disease annotations
Evidence codes: IEA electronic annotation; TAS traceable author statement

Associated genes (14):
- rreb1a (ras responsive element binding protein 1a): implicated via orthology, IEA based on Rreb1 (Mmu)
- zgc:55558 (zgc:55558): implicated via orthology, IEA based on let-60 (Cel)
- rit1 (Ras-like without CAAX 1): implicated via orthology, IEA based on RIT1 (Hsa)
- shoc2 (SHOC2 leucine rich repeat scaffold protein): implicated, TAS (uky102) PMID:30329053
- hrasa (HRas proto-oncogene, GTPase a): implicated via orthology, IEA based on let-60 (Cel)
- nras (NRAS proto-oncogene, GTPase): implicated via orthology, IEA based on let-60 (Cel)
- map2k2a (mitogen-activated protein kinase kinase 2a): implicated via orthology, IEA based on Dsor1 (Dme)
- map2k1 (mitogen-activated protein kinase kinase 1): implicated via orthology, IEA based on Dsor1 (Dme)
- rras2 (RAS related 2): implicated via orthology, IEA based on ras-1 (Cel)
- map2k2b (mitogen-activated protein kinase kinase 2b): implicated via orthology, IEA based on Dsor1 (Dme)
- mapk1 (mitogen-activated protein kinase 1): implicated via orthology, IEA based on MAPK1 (Hsa)
- rras (RAS related): implicated via orthology, IEA based on ras-1 (Cel)
- hrasb (HRas proto-oncogene, GTPase b): implicated via orthology, IEA based on let-60 (Cel)
- rreb1b (ras responsive element binding protein 1b): implicated via orthology, IEA based on Rreb1 (Mmu)

Further genes annotated to more specific terms (39):
apaf1 bglap bglapl braf cbl coq6 igf1 igfals kat6b kras lztr1 mrasa mrasb nf1a nf1b nf2a nf2b nme2a nme2b.1 nme2b.2 plat plg ppp1cb ppp1cbl ptpn11a
ptpn11b raf1a raf1b rasa2 serpine1 smarcb1a smarcb1b sos1 sos2 spred1 spred2a spred2b vegfaa vegfab

Disease: RASopathy
A syndrome that has material basis in mutations in genes that alter the Ras subfamily and mitogen-activated protein kinases that control signal transduction.
Identifier: DOID:0080690
Synonyms: RAS/mitogen-activated protein kinase syndrome; RASopathies
Parent terms: is a syndrome
Child terms with annotated genes: Costello syndrome (4); cardiofaciocutaneous syndrome (5); Watson syndrome (2); Legius syndrome (1); Noonan syndrome-like disorder with loose anagen hair (3); neurofibromatosis-Noonan syndrome (2); Noonan syndrome with multiple lentigines (6); schwannomatosis (8); Noonan syndrome (34); neurofibromatosis (15)
